Organism: Arabidopsis thaliana
Source: Gene Ontology annotations
Aspect: cellular component
Evidence codes: IBA biological aspect of ancestor

Genes annotated directly (1):
- PDX2 (pyridoxine biosynthesis 2): part of, IBA

GO term: glutaminase complex
A protein complex which is capable of glutaminase activity.
Identifier: GO:1903600
Synonyms: Sno1p-Snz1p
Parent terms: is a catalytic complex
